Organism: Mus musculus
Source: Mouse Genome Informatics, Mammalian Phenotype annotations of single-gene genotypes

Genes whose perturbation gives this phenotype (7):
- Celsr1 (cadherin, EGF LAG seven-pass G-type receptor 1): Celsr1<Crsh>/Celsr1<Crsh> PMID:20223754
- Cited2 (Cbp/p300-interacting transactivator, with Glu/Asp-rich carboxy-terminal domain, 2): Cited2<tm1Ycy>/Cited2<tm1Ycy> PMID:18358466
- Fgf18 (fibroblast growth factor 18): Fgf18<tm1Sjt>/Fgf18<tm1Sjt> PMID:15336546
- Grhl2 (grainyhead like transcription factor 2): Grhl2<m1Nisw>/Grhl2<m1Nisw> PMID:21377456
- Ptk7 (PTK7 protein tyrosine kinase 7): Ptk7<chz>/Ptk7<chz> PMID:20704721
- Tcf21 (transcription factor 21): Tcf21<tm1Jrt>/Tcf21<tm1Jrt> PMID:10572052
- Vangl2 (VANGL planar cell polarity 2): Vangl2<Lp>/Vangl2<Lp> PMID:20223754

Phenotype: small lung lobe
reduced size of any of the anatomically and functionally distinct subunits (lobes) comprising the left or right lung, where each lobe receives air from its own secondary bronchus and is separated from it neighbors by one or more fissures (walls of connective tissue)
Identifier: MP:0010976
Parent terms: is a abnormal lung lobe morphology
